Gene set: Pierson syndrome
Species: Homo sapiens
Database: Enrichr library Rare Diseases AutoRIF ARCHS4 Predictions
Set type: genes associated with a disease
Resource: https://amp.pharm.mssm.edu/geneshot/

Genes (200):
ABL1, AC090094.1, ACTN1, ACTN4, ADAM9, ADCY6, ADGRA2, AFAP1, AGRN, ANKRD52, ANO6, APP, ARHGAP29, ARHGAP35, ARHGEF12, ARHGEF17, ASPH, ATP2B4, ATRN, BCAR1, BCL9L, BMP1, CALD1, CAPN2, CAPNS1,
CAV1, CAVIN1, CCDC80, CCN1, CD151, CDC42BPB, CDC42EP1, CEP170B, CHPF, CHPF2, CHST3, CKAP4, CLIC4, CNOT12, COL12A1, COL16A1, COL18A1, COL1A1, COL4A2, COL5A1, COL5A2, COL6A1, COL6A2, CRIM1, CRTAP,
CSRP1, CTNNA1, CTNND1, CYTH3, DAB2IP, DAG1, DDR2, DOCK1, ECE1, EFEMP2, EHD2, EIF4G1, EMILIN1, EPAS1, EPHA2, EPS8L2, EVC, EXT1, EXT2, FBN1, FKBP10, FKBP9, FLNA, FLNB, FN1,
FRMD6, FSTL1, GALNT10, GALNT2, GANAB, GAS6, GNA11, GNG12, GPC1, GPR107, H6PD, HDLBP, HEG1, HSPG2, IGFBP4, IGFBP7, IL6ST, INF2, IRS1, ITGA3, ITGAV, ITGB1, ITGB5, ITPR3, JCAD,
KANK2, KIF13A, KIF1C, KIFC3, KIRREL1, LAMB1, LAMB2, LAMC1, LASP1, LIMA1, LMNA, LMO7, LOXL1, LOXL2, LRP1, LRP5, LTBP2, LTBP3, MAP3K6, MAP4, MGAT4B, MICAL2, MMP14, MPRIP, MRC2,
MXRA7, MXRA8, MYH9, MYL9, MYLK, MYO1B, MYO1C, MYOF, NDST1, NEK7, NFE2L1, NIBAN2, NID1, NID2, NT5E, NTN4, OSMR, PALLD, PALM2AKAP2, PARVA, PCDHGB5, PDGFRB, PIEZO1, PLOD1, PLXNA1,
PLXNB2, POFUT2, PTK7, PTPN14, PTPRK, PTPRM, PVR, PXDC1, PXDN, RAB11FIP5, RHBDF1, RRBP1, SASH1, SEC61A1, SERPINH1, SETD7, SH3BP4, SH3PXD2A, SHC1, SLC12A4, SLC20A2, SLC39A7, SLC4A2, SMAD3, SMTN,
SNX33, SORBS3, SPTBN1, SURF4, SYDE1, TAGLN, TAOK2, TEAD1, TGFBR2, THBS1, THSD4, TIMP2, TINAGL1, TMEM63B, TNS2, TNS3, TPM4, TRAM2, TRIO, TSPAN9, VASN, VCL, YAP1, ZC3H7B, ZDHHC5
